MP_THICK_AORTIC_VALVE_CUSPS
Mus musculus, MSigDB 2026.2.Mm, Mammalian Phenotype Ontology

an increase in the ratio of the aortic valve cusp thickness to the aortic wall thickness

Exact source: MP:0010593

Members (19):
- Ackr3 (atypical chemokine receptor 3)
- Adam17 (a disintegrin and metallopeptidase domain 17)
- Adam19 (ADAM metallopeptidase domain 19)
- Adamts19 (ADAM metallopeptidase with thrombospondin type 1 motif 19)
- Cyp26b1 (cytochrome P450, family 26, subfamily b, polypeptide 1)
- Efna1 (ephrin A1)
- Egr2 (early growth response 2)
- Foxc1 (forkhead box C1)
- Gata4 (GATA binding protein 4)
- Idua (iduronidase, alpha-L)
- Klf3 (Kruppel-like transcription factor 3 (basic))
- Nkx2-5 (NK2 homeobox 5)
- Notch1 (notch 1)
- Ntf3 (neurotrophin 3)
- Rbpj (recombination signal binding protein for immunoglobulin kappa J region)
- Sos1 (SOS Ras/Rac guanine nucleotide exchange factor 1)
- Tgfb2 (transforming growth factor, beta 2)
- Tnf (tumor necrosis factor)
- Vgll4 (vestigial like family member 4)
